# gga-miR-190a-5p

Organism: Gallus gallus
Source: miRDB v6.0
Method: targets predicted by MirTarget, scored from 50 to 100; a score above 80 is most likely real

Predicted targets, score 80 to 90 (45):
- AGFG1 (ArfGAP with FG repeats 1)
- ARRDC4 (arrestin domain containing 4)
- ATP5F1AW (ATP synthase F1 subunit alpha W chromosome)
- C10orf71 (C10orf71 homolog)
- C3orf38 (C3orf38 homolog)
- CCDC186 (coiled-coil domain containing 186)
- CCDC28A (coiled-coil domain containing 28A)
- CCK (cholecystokinin)
- CDKN1B (cyclin dependent kinase inhibitor 1B)
- CELF4 (CUGBP Elav-like family member 4)
- CEP128 (centrosomal protein 128)
- CHD7 (chromodomain helicase DNA binding protein 7)
- CYSLTR2 (cysteinyl leukotriene receptor 2)
- DCUN1D1 (defective in cullin neddylation 1 domain containing 1)
- DMD (dystrophin)
- ERG (ETS transcription factor ERG)
- ESM1 (endothelial cell specific molecule 1)
- FGFR3 (fibroblast growth factor receptor 3)
- GPHN (gephyrin)
- GPR26 (G protein-coupled receptor 26)
- HECA (hdc homolog, cell cycle regulator)
- HEY2 (hes related family bHLH transcription factor with YRPW motif 2)
- HOOK3 (hook microtubule tethering protein 3)
- IRS4 (insulin receptor substrate 4)
- KCNQ5 (potassium voltage-gated channel subfamily Q member 5)
- KIAA1549L (KIAA1549 like)
- KIF3A (kinesin family member 3A)
- KSR2 (kinase suppressor of ras 2)
- LPP (LIM domain containing preferred translocation partner in lipoma)
- MB21D2 (Mab-21 domain containing 2)
- NBEA (neurobeachin)
- NFASC (neurofascin)
- NHLRC3 (NHL repeat containing 3)
- NR5A2 (nuclear receptor subfamily 5 group A member 2)
- PGGT1B (protein geranylgeranyltransferase type I subunit beta)
- RTKN2 (rhotekin 2)
- SEC14L1 (SEC14 like lipid binding 1)
- STX19 (syntaxin 19)
- TNRC6C (trinucleotide repeat containing 6C)
- TSHZ1 (teashirt zinc finger homeobox 1)
- TTC14 (tetratricopeptide repeat domain 14)
- USP47 (ubiquitin specific peptidase 47)
- WDR7 (WD repeat domain 7)
- XIRP2 (xin actin binding repeat containing 2)
- ZNF365 (zinc finger protein 365)

Predicted targets, score 90 to 100 (21):
PHLPP1, TCF3, OSBPL6, EPC2, CAMK1D, CNTD1, NLGN1, SMAD5, STC1, AMPD3, TCF12, PPP4R1, AFF4, MEGF10, CWH43, TROVE2, BCL11A, TBC1D8B, PLEKHA5, DENND5B, MTMR2

Transcript models since retired from RefSeq, score 80 or more (71):
- XM_015293968
- XM_015291936
- XM_015291439
- XM_015291903
- XM_015294029
- XM_015291654
- XM_015291892
- XM_015294492
- XM_015291438
- XM_015288813
- XM_015295658
- XM_015287073
- XM_015280494
- XM_015293053
- XM_015299628
- XM_015284690
- XM_015293054
- XM_004939737
- XM_015285506
- XM_015285474
- XM_015286180
- XM_004937723
- XM_015291883
- XM_015291960
- XM_015291876
- XM_015291435
- XM_015291656
- XM_004937731
- XM_015287068
- XM_015296516
- XM_015291870
- XM_015291653
- XM_004937722
- XM_015282508
- XM_015293052
- XM_015296683
- XM_015288794
- XM_015291886
- XM_425704
- XM_015291953
- XM_015291659
- XM_015284689
- XM_015291924
- XM_015291896
- XM_015277530
- XM_015288805
- XM_015284687
- XM_015294488
- XM_004937725
- XM_015294063
- XM_015296684
- XM_015277523
- XM_004936040
- XM_015287541
- XM_015291436
- XM_015291440
- XM_004939730
- XM_015297558
- XM_015296685
- XM_015288799
- XM_421655
- XM_015291658
- XM_015290295
- XM_015291912
- XM_015285552
- XM_015291932
- XM_015291652
- XM_015291988
- XM_015291980
- XM_015294493
- XM_015284688
